Organism: Homo sapiens
Source: Enrichr library Azimuth Cell Types 2021
Set type: marker genes of a cell type
Resource: https://azimuth.hubmapconsortium.org/

Genes (10):
- OR51E2 (olfactory receptor family 51 subfamily E member 2)
- VIM-AS1 (VIM antisense RNA 1)
- SEMA6D (semaphorin 6D)
- SORCS1 (sortilin related VPS10 domain containing receptor 1)
- CEMIP2 (cell migration inducing hyaluronidase 2)
- SLC66A1LP (solute carrier family 66 member 1 like, pseudogene)
- LINC01036 (long independently transcribed non-coding RNA 1036)
- LRATD2 (LRAT domain containing 2)
- ST6GALNAC3 (ST6 N-acetylgalactosaminide alpha-2,6-sialyltransferase 3)
- LINC00922 (long independently transcribed non-coding RNA 922)

Gene list: Layer 5 Glutamatergic Neuron, Extratelencephalon-Projecting 1 CL0000679
